Ubiquitin isopeptidase Y (USP8)
Therapeutic Target Database, preclinical target

Gene: USP8
Synonyms: hUBPy; Ubiquitin-specific-processing protease 8; Ubiquitin thioesterase 8; Ubiquitin carboxyl-terminal hydrolase 8; UBPY; KIAA0055; Deubiquitinating enzyme 8
Class: Peptidase
EC number: EC 3.4.19.12
Function: Converts both 'Lys-48' an 'Lys-63'-linked ubiquitin chains. Catalytic activity is enhanced in the M phase. Involved in cell proliferation. Required to enter into S phase in response to serum stimulation. May regulate T-cell anergy mediated by RNF128 via the formation of a complex containing RNF128 and OTUB1. Probably regulates the stability of STAM2 and RASGRF1. Regulates endosomal ubiquitin dynamics, cargo sorting, membrane traffic at early endosomes, and maintenance of ESCRT-0 stability. The level of protein ubiquitination on endosomes is essential for maintaining the morphology of the organelle. Deubiquitinates EPS15 and controles tyrosine kinase stability. Removes conjugated ubiquitin from EGFR thus regulating EGFR degradation and downstream MAPK signaling. Involved in acrosome biogenesis through interaction with the spermatid ESCRT-0 complex and microtubules. Deubiquitinates BIRC6/bruce and KIF23/MKLP1. Deubiquitinates BACE1 which inhibits BACE1 lysosomal degradation and modulates BACE-medaited APP cleavage and amyloid-beta formation. Hydrolase that can remove conjugated ubiquitin from proteins and therefore plays an important regulatory role at the level of protein turnover by preventing degradation.

Drugs by highest clinical status
Preclinical: 9-(Ethoxyimino)-9H-indeno[1,2-b]pyrazine-2,3-dicarbonitrile
